GO term: programmed cell death
Species: Drosophila melanogaster
Database: Gene Ontology annotations
Description: A process which begins when a cell receives an internal or external signal and activates a series of biochemical events (signaling pathway). The process ends with the death of the cell.
Identifier: GO:0012501
Parent terms: is a cell death
Child terms with annotated genes: apoptotic process (112); programmed cell death involved in cell development (64); autophagic cell death (26); programmed necrotic cell death (2); mitochondrial outer membrane permeabilization involved in programmed cell death (1)
Aspect: biological process
Evidence codes: IBA biological aspect of ancestor; IDA direct assay; IEA electronic annotation; IGI genetic interaction; IMP mutant phenotype; NAS non-traceable author statement

Genes annotated directly (17):
- Bruce (BIR repeat containing ubiquitin-conjugating enzyme): involved in, IGI with rpr PMID:12121627; IGI with grim PMID:12121627
- Cdk7 (Cyclin-dependent kinase 7): involved in, IMP PMID:24360962
- Damm (Death associated molecule related to Mch2 caspase): involved in, IGI with hid PMID:11337486
- Dark (Death-associated APAF1-related killer): involved in, IDA PMID:16533943
- Dcp-1 (Death caspase-1): involved in, IDA PMID:21120926
- Drice (Death related ICE-like caspase): involved in, IMP PMID:16887831; IDA PMID:21120926
- Dronc (Death regulator Nedd2-like caspase): involved in, IDA PMID:21120926
- grim (grim): involved in, IMP PMID:20558283
- hid (head involution defective): involved in, IMP PMID:16168982; IMP PMID:7622034; IGI with rpr PMID:9144202; IMP PMID:9144202
- HtrA2 (HTRA2-related serine protease): involved in, IBA; IEA
- NijA (Ninjurin A): involved in, IDA PMID:23028562; IBA
- NijB (Ninjurin B): involved in, IBA
- NijC (Ninjurin C): involved in, IBA
- rpr (reaper): involved in, IMP PMID:16168982
- shi (shibire): involved in, IEA
- spin (spinster): involved in, NAS PMID:11715043
- Strica (Ser/Thr-rich caspase): involved in, IDA PMID:21120926

Further genes annotated to more specific terms (161):
abd-A, AIF, aPKC, arm, ASPP, Atg1, Atg101, Atg12, Atg13, Atg16, Atg17, Atg18a, Atg2, Atg5, Atg6, Atg7, Atg8a, Atg9, Bace, bel, bisc, BNIP3, BRWD3, Buffy, Cam,
cathD, Cdk5, Cdk5alpha, CG10104, CG10700, CG11700, CG12384, CG12917, CG13516, CG14062, CG14118, CG14120, CG14130, CG17134, CG17230, CG17283, CG18635, CG31661, CG31926, CG31928, CG32202, CG32579, CG33128, CG33346, CG3819,
CG4199, CG5860, CG5863, CG6508, CG6839, Chc, chrb, Coa8, crq, Cul3, Cyt-c-d, DCAF12, Dcr-1, Dcr-2, Debcl, Decay, Delta, Diap1, DNaseII, Dp, Dredd, Drep1, Drep2, Drep3, Drep4,
drpr, ec, EcR, egr, Eip74EF, EndoG, Fadd, Fhos, fkh, heca, hpo, hppy, Hsp60A, Hsp60B, Hsp60C, Hsp60D, Idh3b, IFT57, IP3K2, Itpr, kto, l(2)gl, l(3)psg2, lok, lola,
mats, mbl, Mdh2, MED24, Mekk1, mir-14, Miro, mod(mdg4), mRpS29, mTor, N, nbs, ninaA, ntc, Orct, out, p53, Pak, Pgcl, Pi3K59F, Pink1, pll, pnut, Prx4, Psn,
Ptp52F, qkr58E-3, raptor, Rbf, rept, rst, S, sav, ScsbetaA, scyl, Sid, skl, snama, Tak1, Tao, Tengl1, Tengl2, Tengl3, Tengl4, TER94, Tre1, Trf2, trus, tub, Uba1,
Ubi-p5E, Ubi-p63E, Utx, Vps15, wgn, wrapper, wts, wun, wun2, XNP, yip2
